Disease: autosomal dominant keratitis-ichthyosis-hearing loss syndrome
Species: Homo sapiens
Database: GenCC gene-disease validity submissions
Identifier: MONDO:0007850

Genes (1):
- GJB2 (gap junction protein beta 2): moderate (autosomal dominant, Ambry Genetics); strong (autosomal dominant, Genomics England PanelApp); strong (autosomal dominant, PanelApp Australia) PMID:9529365 PMID:11179004
